GO term: protein phosphorylated amino acid binding
Species: Gallus gallus
Database: Gene Ontology annotations
Description: Binding to a phosphorylated amino acid residue within a protein.
Identifier: GO:0045309
Parent terms: is a phosphoprotein binding
Child terms with annotated genes: phosphotyrosine residue binding (37); phosphoserine residue binding (10); phosphothreonine residue binding (2)
Aspect: molecular function
Evidence codes: IEA electronic annotation

Genes annotated directly (1):
- CRK (CRK proto-oncogene, adaptor protein): enables, IEA

Further genes annotated to more specific terms (47):
FGR, SHC1, PTPN5, CBL, LOC107050724, SH2D3C, SHB, PTPN6, CBLB, SHF, GRAP2, PIK3R1, MAPK3, SHE, NEDD4, SLA2, CRKL, ABL2, PCIF1, YWHAE, SCAF4, STAP1, NCK1, HCK, GRB2,
GRAPL, SOCS3, PIK3R2, SHD, SCAF8, YWHAZ, SAMSN1, LCK, RTF1, LOC419429, BCAR3, PTPN3, LEO1, LDLRAP1, SHC3, ABL1, SFN, LOC107051846, SH3BP2, FBXW7, YES1, YWHAB
